# GOBP_TRNA_THIO_MODIFICATION

Organism: Mus musculus
Source: MSigDB 2026.2.Mm, GO biological process

tRNA thio-modification

Members (6):
- Ctu1 (cytosolic thiouridylase subunit 1)
- Ctu2 (cytosolic thiouridylase subunit 2)
- Mocs3 (molybdenum cofactor synthesis 3)
- Mpst (mercaptopyruvate sulfurtransferase)
- Trmu (tRNA 5-methylaminomethyl-2-thiouridylate methyltransferase)
- Urm1 (ubiquitin related modifier 1)

Exact source: GO:0034227
